Organism: Candida albicans SC5314
Source: Gene Ontology annotations
Aspect: cellular component
Evidence codes: IBA biological aspect of ancestor; IMP mutant phenotype

Genes annotated directly (2):
- CAC1: part of, IBA
- CAC2 (Cac2p): part of, IMP PMID:23417560; IBA

GO term: CAF-1 complex
A conserved heterotrimeric protein complex that promotes histone H3 and H4 deposition onto newly synthesized DNA during replication or DNA repair; specifically facilitates replication-dependent nucleosome assembly with the major histone H3 (H3.1). In many species the CAF-1 subunits are designated p150, p60, and p48.
Identifier: GO:0033186
Synonyms: chromatin assembly factor 1 complex
Parent terms: is a protein-containing complex
